Disease: distal arthrogryposis type 10
Species: Rattus norvegicus
Database: Rat Genome Database disease ontology annotations
Description: A distal arthrogryposis that has material basis in heterozygous mutation in the chromosome region 2q31.3-q32.1.
Identifier: DOID:0111593
Synonyms: DA10; plantar flexion contracture; short Achilles tendon; short tendo calcaneus
Parent terms: is a distal arthrogryposis; is a autosomal dominant disease
Evidence codes: ISO sequence orthology

Genes annotated directly (3):
- Depdc5 (DEP domain containing 5, GATOR1 subcomplex subunit): ISO from ClinVar PMID:23542697
- Ryr1 (ryanodine receptor 1): ISO from ClinVar PMID:25741868
- Snapc4 (small nuclear RNA activating complex, polypeptide 4): ISO from ClinVar PMID:36965478
